Organism: Homo sapiens
Source: DrugCentral

Targets (6):
- CYP2C9 (cytochrome P450 family 2 subfamily C member 9): pKi 5.971; enzyme
- GPR35 (G protein-coupled receptor 35): pKi 7.41; gpcr
- MAPK1 (mitogen-activated protein kinase 1): pIC50 5.354; kinase
- NQO1 (NAD(P)H quinone dehydrogenase 1): pKi 8; enzyme
- PCSK7 (proprotein convertase subtilisin/kexin type 7): pIC50 5.89; enzyme
- VKORC1 (vitamin K epoxide reductase complex subunit 1): inhibitor; mechanism of action; pIC50 5.509; enzyme

Compound: dicoumarol
